Gene set: Trachea_CT1_airway submucosal gland duct basal cell
Species: Homo sapiens
Database: Harmonizome dataset HuBMAP ASCT+B Annotations
Link: http://purl.obolibrary.org/obo/CL_4033024
Set type: cell type
Association: gene-cell type associations from curated genetic association studies
Measurement: association by various assays and literature curation

Genes (10):
CDH1, KRT5, KRT14, EPCAM, ELF3, TSPAN1, FOXC1, TP63, FXYD3, CTNNB1
